Compound: PKI-402
Species: Homo sapiens
Database: Probes & Drugs

Targets (5):
- MTOR (mechanistic target of rapamycin kinase): biochemical pActivity 8.61
- PIK3CA (phosphatidylinositol-4,5-bisphosphate 3-kinase catalytic subunit alpha): biochemical pActivity 8.77; cellular pActivity 9.0
- PIK3CB (phosphatidylinositol-4,5-bisphosphate 3-kinase catalytic subunit beta): biochemical pActivity 8.15
- PIK3CD (phosphatidylinositol-4,5-bisphosphate 3-kinase catalytic subunit delta): biochemical pActivity 7.82
- PIK3CG (phosphatidylinositol-4,5-bisphosphate 3-kinase catalytic subunit gamma): biochemical pActivity 7.92; cellular pActivity 8.05
